# Al Kaissi syndrome

Organism: Xenopus laevis
Source: Alliance of Genome Resources disease annotations
Evidence codes: IEA electronic annotation

An autosomal recessive intellectual developmental disorder characterized by growth retardation, spine malformation, particularly of the cervical spine, dysmorphic facial features, and delayed psychomotor development with moderate to severe intellectual disability that has material basis in homozygous mutation in the CDK10 gene on chromosome 16q24.

Associated genes (1):
- cdk10.L (cyclin-dependent kinase 10 L homeolog): implicated via orthology, IEA based on CDK10 (Hsa)

Identifier: DOID:0070738
Synonyms: ALKAS; CDK10-related condition; growth retardation, spine malformation, dysmorphic facies, and developmental delay
Parent terms: is a autosomal recessive intellectual developmental disorder; is a syndrome; is a Growth Disorders; is a Multiple Abnormalities
